Factor: MEIS2 (Meis homeobox 2) (part 1 of 2)
Species: Homo sapiens
Database: GTRD 20.06
Method: at least one ChIP-seq meta-cluster of the factor in the promoter, -1000 to +100 bp from the transcription start site

Bound genes (5819):
LINC02040, SMC6, ENSG00000248092, RANBP3, C1orf35, AL512791.1, MICAL2, CCDC191, ENSG00000265008, NBPF11, AC004147.1, MTG1, SF3B2, PKNOX1, LOC124900275, HLA-DMA, OSGEPL1-AS1, CLSPN, PTK2B, ENSG00000281010, PPP2R3B, AC073333.1, KCTD13, ABCB8, REG4,
RPL26L1, DENND6A-DT, ZNF93, KAT6B, DCSTAMP, CEBPB-AS1, NARF, AC121338.1, ENSG00000248578, ZMYM1, RPS2P37, ME1, ENSG00000231881, CDC42, OLA1, DNAH14, PPM1F, ENSG00000243479, PRADC1, SPOP, FYTTD1, AC004233.2, PHF14, LINC03102, SAMM50,
FXN, AL358613.2, CYLD, DAP3, AC010654.1, PATZ1, TYW1, DHRS7B, SNRPA1-DT, DUSP22, MTFR1, JOSD1, AKIRIN2, MAGED2, GPR180, LINC01962, SLC49A3, MRPL17, AC073964.1, ZNF767P, SLC22A11, GAD1, LINC00853, ENSG00000272969, FIS1,
PARD6A, POLR2J, HECW2-AS1, ENSG00000228903, ZNF787, SPRY2, AC005845.1, LINC02226, TDH, SMIM14-DT, ATP7B, TAF7, XPOTP1, RNA5SP96, ENSG00000258623, H1-9P, SLC35A3, HSD17B7, RNF216, TCTA, CKS1B, DPP3, CDKAL1, CDT1, CIRSR,
SNX13, PSD, ZNF559, ENSG00000244039, TMEM43, ZCCHC7, MYL5, TNXB, ACOT7, TATDN1P1, PCMTD1, SEC62, CENPL, ZBTB45, HSDL2, RPL31, GEMIN4, EEF1A1, MAFK, MIR4757, RNU6-559P, ENSG00000230310, SELENOI, G3BP2, ENSG00000272772,
TBC1D10B, TMX1, ENSG00000206828, PPP4R3A, SNORD25, ARPC5, SCAT1, RNF207, ENSG00000272205, MEIS2, JMJD4, PKM, RNF170, OXNAD1, GLRX3, ZNF638, ENSG00000224666, LOC107984948, ENSG00000260338, TMEM233, MAP1LC3B, ARHGEF3, ERH, FBXL8, SAMMSON,
IFNAR1, NBAS, SGK1, NOMO3, ZNF285, RAB3B, SRSF10, AC008825.1, DHX38, ENSG00000260498, R3HCC1, MAPK14, POP1, FAR2-AS1, AC140118.1, C21orf58, ENSG00000236514, ABCA3, MS4A13, TXNL1, DBT, RHOA, PTPRG, SERPINB6, SLX4,
NOL7, SPEN, ENSG00000228801, RHBDD1, SLC25A36, PCF11, KASH5, THADA, MCM2, PLD1, PACC1, LUZP1, GFPT1, RAPGEF2, VAPB, BRD10, C10orf88, PTP4A2, OTOP2, TSHZ2, SMYD4, DRC3, ZNF8, TMEM255B, ZNF74,
DPY30, LRRC63, ENSG00000253445, ONECUT2, ADAT3, DLEU2, PSMA2, SCAPER, IPO13, ATP5F1C, DLG2, ZNF576, ENSG00000226912, FAM193A, PABIR3, SRRM5, AC015795.1, ENSG00000213204, GPR155, CCSER2, ENSG00000259755, NMRK1, RMI2, PABIR1, SAMD11,
TOMM5, TMBIM6, ATP5MK, ZNF143-AS1, RPL31P7, FADD, KCNAB2, TTLL11, TCP1, PPP1R1B, ENSG00000279579, LOC124900372, NAMPT, NAT10, CAP1, GALNT7, ENSG00000214111, SCARB2, CCDC3, ZNF567, CAVIN2, NUDT16L1, S1PR1, RAD23A, PLAG1,
SFXN2, FXR2, TSACC, MPHOSPH8, CTNNAL1, FAHD2B, LOC388282, GRHPR, AHSA1, GATM, MRGBP, FOXRED2, GRHL3, ENSG00000266202, ZNF708, TCP11L2, BCL2A1, BCL10, ENSG00000260005, DCP2, RHOBTB3, TUFM, TBC1D13, GYPE, ARHGEF2-AS1,
MIR1284, GVQW3, LINC01711, UBE2V1P4, RBM27, OTUD3, AC142472.1, RNH1, TESMIN, CRTC1, FOXL1, FURIN, HOXB2, TOB1, NEK4, MTMR7, ANKHD1, ENSG00000233797, PPAN, NKX3-2, SYS1, SKA2, LENG8, AC093152.1, FANCL,
SNHG19, STK4, TIMM8B, CRK, MARCHF8, ENSG00000186301, LBX2, DDX25, USP43, QTRT2, CFAP263, LOC102724023, ZNF692-DT, KLHL18, UPF1, RAB4A, ENSG00000229207, BBS2, KIF13B, ENSG00000270024, ENSG00000258569, CFAP52, GOLGA4, HCG18, SERTAD2,
RNU1-36P, CIP2A, ENSG00000205622, TXLNA, HTD2, BRAP, MIR4258, LINC03146, GLT8D1, MED28, ITGAM, BSG, TSPAN4, ENSG00000116957, ENSG00000220804, AC124067.4, RCAN3, RBKS, RPS11, WNT1, PPP1R12B, AC022182.1, ZNF174, RRP15, ACAT1,
MACF1, CHCHD7, RPL13AP12, TBC1D17, GID4, FAUP4, NUDT7, NCAPH2, ODAPH, RPL37A, LINC02002, ALKBH7, CNDP2, SLC39A8, SOD2, ARPC2, TPSP2, BMPR2, GSE1, CP, ALOXE3, PARGP1, MANEALP1, ENSG00000254119, FOXA3,
EPHA1, LOC124902860, EPS15-AS1, MARCHF9, SERPINE3, SNHG1, RANGRF, CHKB-DT, SENP2, TBC1D32, WASHC5, ENSG00000245322, EFCAB5, SMAD6, STAT1, KRI1, ZNF43, PPP2R5B, ELK4, CCNQ, HAGH, GTF2E2, MRFAP1L1, WDR1, EFCAB10,
ENSG00000275559, LOC124904542, ENSG00000270876, AL139246.5, ZNF8-ERVK3-1, HBS1L, ARHGAP23, SCUBE1-AS1, EIF4ENIF1, PAPOLG, ENSG00000232298, ENSG00000262660, LOC100507250, CAPNS1, NOTCH4, RAB37, ZNF510, CLIC2, PCBD1, EXOSC6, KLHL4, SND1, TMEM185A, PHF19, MIR5696,
CHTF8, CLU, MTCH2, SNORD3J, E2F6, ZNF519, ENSG00000255958, ENSG00000237004, PTCD3, CLASP1, MRI1, PALB2, CFLAR-AS1, CNBP, MOB3C, CHMP5, UBXN4, ELSPBP1, TRIM63, ENSG00000283155, LOC100996792, ESRP2, HK1, TEX30, EML3,
CHLSN, ZNF865, C5orf24, CAMK2A, HP1BP3, CFAP119, ZNF284, SYTL1, ENSG00000225969, KAT2A, GPRC5D-AS1, PPME1, TTLL5, ACAT2, FGFR1OP2, RHPN1-AS1, ZC3H8, MEF2C, WDR62, PLCL1, KDM3A, GRK5-AS1, MARCKSL1, PLXDC1, EIF2B4,
ENSG00000275294, RPL39L, TMEM187, DNAJC25, HNRNPM, ANAPC1, KLF13, ENSG00000258666, ARF1, AC233309.1, TMEM161B-DT, ENSG00000232963, INTS10, LMAN1L, ENSG00000264431, MEGF8, EXPH5, ENSG00000254328, RALGAPB, FANCA, RNU11, PGBD2, PPP1CC, MIR199B, ZNF253,
RAI14, TMEM175, RDH10-AS1, LINC00906, VPS51, SART3, DFFB, PER1, ERCC2, MFSD8, P4HA1, RPL15P20, PCNT, FAAH2, TFG, THAP7, NARF-AS2, C15orf61, TLX1NB, RRM1, GATA6-AS1, BCL7B, ENSG00000261071, AGFG2, SPRTN,
SBDSP1, GPATCH11, GOPC, PICALM, ZNF514, SESN1, AOPEP, RNPS1, MXD1, ENSG00000259164, GOT1-DT, USP39, ZBTB49, TMEM214, HEMGN, NDUFAB1, ANKRD11, MIEF1, EZH2, GRPEL2, ZNF699, PRPF38B, LOC124902076, AC090680.1, RMC1,
ENSG00000232063, USP37, GATD1, ENSG00000224441, ENOPH1, TMEM63A, ENSG00000215515, ARID5B, COX7C, NAE1, ENSG00000258658, HABP4, ENSG00000250387, PREPL, CTBP1, APBA2, UQCC6, MXD3, MYCBP2, DNASE1L3, ENSG00000175170, ENSG00000235214, SINHCAF, TBC1D4, DNAI4,
ZNF430, VHL, SDHAP4, GPHN, TCF4, ARHGEF39, RASGEF1B, UPP2, HTT-AS, ENSG00000275198, POLR3A, SDE2, EPS15L1, SSTR3, PARN, CFAP221, AL158071.4, TMX4, GTPBP2, ZBED4, CACNA1A, AMOTL1, LONP1, NSUN2, RNY3P11,
MTDH, OR2AT4, VPS35, RPL10, LINC00467, LINC00355, FAM222B, KIF25, TSEN15, RN7SL778P, KREMEN1, SPECC1L-ADORA2A, LINC03065, KBTBD11-OT1, CORO7-PAM16, MAP3K13, IFT54, PGAP1, NKRF, RAB35, AVIL, ENSG00000232504, DRC12, SCARNA17, RN7SKP192,
ASZ1, INPP5K, ENSG00000253954, ANKRD62, PITPNA-AS1, ENSG00000282836, LRP10, C1QTNF6, MKNK1, CIT, FNBP4, ENSG00000223734, ITGB7, SH3GL1, MAGEC1, HILPDA, MAST3, ATP23, ENSG00000267751, ENSG00000186854, AP000350.5, KIF3A, GBP2, RABGAP1L-DT, AC022960.2,
CSDE1, SETD4, ENSG00000277460, NUP42, GPR137C, SPAG8, PAX6, LOC124900305, SNHG29, FASTKD4, LHX6, ENSG00000281311, ADGRF3, VPS9D1, ENSG00000261884, HERC4, EZR-AS1, SLC30A5, ALKBH5, CCDC60, ATPAF2, SH3TC2, FAM8A1, MBNL1, GNPAT,
HNRNPH1, RHBDD3, TOR1AIP1, RAB1B, TP53BP2, DNAJC11, PPP1CB, EEF1G, PRDM4, MAP3K5, SDR39U1, AC005342.2, CHMP3-AS1, ENSG00000215447, GORASP2, ENSG00000253633, LDHA, SNORD101, CDC42SE1, GLOD5, FIP1L1, EIF4EBP3, LOC124900470, LPCAT2, WDR5B-DT,
POLR2J3-UPK3BL2, AL592164.1, MPHOSPH6, IL1R1, ENSG00000249262, RAET1E-AS1, ZNF445, IQCE, CCT6B, NBPF3, FILIP1L, NDUFA11, ASB8, VIM-AS1, CCRL2, ENSG00000228952, SHC4, LOC105371597, DLL4, RPSAP54, SEPTIN9, RN7SL672P, OTULIN-DT, FLT1, GOT1,
ENSG00000258380, ENSG00000204685, TRMT13, GNPTG, ERG28, ENSG00000233492, DAP, LOC101927259, HSPA4L, COG3, RCN1, PPP2CA, LIX1L, TBL1X, LOC124904151, MCOLN1, GMFG, UVRAG, HSD17B14, MSH5, DPH6-DT, TMEM117, DHRS4-AS1, PSMA3, QNG1,
ENSG00000267322, MOB4, NUDT19, ING2-DT, ENSG00000260565, COQ7, AC013553.3, AC009163.7, SCML2, FAF2, OGFOD3, CENPBD1P, PARVB, DGAT2, ZNF195, LOC124900637, EXOC8, CAMSAP1, SCO2, LINC02125, BEST1, LOC105370777, KIAA1671, APIP, CPTP,
CHRNB4, LRRC20, LINC01300, TMED3, MIR181A2HG, SLC38A8, YARS1, SUCLA2, LRRC24, TIMM10, CEBPZOS, MATN1-AS1, SMARCD3, SPI1, D2HGDH, ENSG00000256837, AC091814.1, PDCL, RDM1P5, ETFRF1, CACYBP, ZMYM4, ENSG00000218772, CLK1, CUL1,
AL357314.1, UTP14A, TGDS, LINC01275, ENSG00000248101, PTPN2, AKR7A2, PLA2G12A, LOC101927572, AC011466.1, LINC00933, CDC20B, MED14, VPS26C, IL23A, RC3H1, SERTAD3-AS1, SCN9A, RGL1, AL592431.2, IFI35, LINC02583, AC008763.1, CLN8-AS1, NKAPD1,
ABT1, ENSG00000283208, ENSG00000259280, ABLIM2, SELENOK, STIM1, TEN1-CDK3, AC040914.1, LSM1, OXR1, SIRT1, CERCAM, ALDH6A1, TIMP1, PITPNM2, ZNF280A, TCEANC2, ENSG00000270604, ENSG00000260018, ANKRD36, ENSG00000232912, SBDS, PCBP4, PCBP1-AS1, LACTB2-AS1,
TRMT10B, RNFT2, TFDP2, SERTAD3, DNAJC9, RPL41, AC124067.2, LSM4, ZC3H14, AATF, OSTM1, LYN, OSTF1, ENSG00000217801, REDIC1, SEH1L, TCF19, PBX1-AS1, USO1, WDR18, CCBE1, ZNF32, IER3, ENSG00000267314, MRPS6,
EOLA1, TRPC6P7, GBF1, HEY2, MAN1A2, ENSG00000280440, PREB, AKT1S1, AL391863.2, RTTN, NRBP2, CDC42BPB, MVK, SDAD1P1, GSK3A, UBAC2, IFITM3, ITGA5, NFX1, SRSF1, ELL2, MIR5091, ZNF436, FUNDC2, TACR2,
AC005625.1, ENSG00000249898, ENSG00000255507, SUFU, DEPP1, TRIM32, SNPH, ENSG00000250339, FAM174A, ENSG00000225938, RBM12B, COX15, ENSG00000178636, SMIM3, RNF130, ARMC2, SPATA2, AL135905.1, SGTB, TTLL12, TSHZ1, CENPS, CASKIN2, SPAG6, RASA4,
ENSG00000254635, RNF8, LRRC37A5P, ZFP30, POU2F1, TCF25, VMAC, BTBD2, RBFOX2, PSPC1, SLC39A7, AC098934.4, ARHGAP6, SMAD7, TRADD, AL513314.1, ZNF823, AL161937.1, LOC100419928, LYSMD3, FBXO42, WWP1, CNN3, KIDINS220, FBXO38,
DCTN4, PPFIA1, JARID2, RPL13A, ANKHD1-EIF4EBP3, EIF3A, ENSG00000258529, HDAC3, TRMT10A, CASP10, RBM17, FMO4, NUP214, TIALD, MED26, ENSG00000227706, SCMH1, ATP13A4, CBR4, THAP9-AS1, HYMAI, SLC12A8, LOC100130357, SBF2-AS1, CEP104,
LINC01625, MAN2A2, TXN2, FDXR, MRNIP-DT, PTK2, DUSP18, KANSL1, DUSP16, PRP4K, AC108673.3, ENSG00000261575, ENSG00000275646, CFL1P8, NDUFV3, AC087190.2, FGF5, AC027279.2, PRDX4, FKBP2, ENSG00000271414, HSD17B12, VCPKMT, TAF12, CDK20,
RNU6-757P, SSH2, SPAST, UBE2K, RNU6-1108P, DSE, PRKN, RBM22, DIP2A, SPACA5, JPT1, WARS1, ZNF84-DT, ARHGDIB, SLC17A7, SHPRH, TRIM24, CNOT4, AC004917.1, TNIK, SLK, STAM, PDCD4, SUV39H2, ZNF626,
KANK1, MRPL36, SEPTIN11, ANK3, FASN, SMC4, CREB3L1, AL592295.4, KHDRBS1, AARSD1, NCR1, N4BP1, CPAP, SPATS2L, ENSG00000237074, ZNF804A, UAP1, ATF6B, TRAPPC13, TRIM46, ZDHHC12, IFNAR2, GPR161, HNF4A, CFAP410,
SH3BP5, SYT7, SNORA80D, GOLGA8B, FLNC-AS1, SLC5A10, TMEM219, POM121C, AC104794.4, ILRUN-AS1, GSTCD, EIF4E, G3BP1, LSM8, KLHL7, CDNF, EPB41L4A, ZNF761, BOP1, ABCA15P, INTU, HBEGF, AC034206.1, RPS2P36, DIDO1,
CKLF-CMTM1, SMIM14, METTL5, TMEM245, CCDC61, CHP1, CSRNP1, JPH4, PRSS27, MORC3, ANO2, PLEKHA3, SSBP4, TPMT, EIF3D, PRR29, ADGRG7, SLC36A4, FRMD4B, RHPN1, CFAP20, SYP, MEAF6, AL157400.1, AC067930.1,
RN7SKP175, PLBD2, ST7-OT4, LAMTOR5-AS1, ENSG00000268784, BMP1, DGCR2, ZNF436-AS1, MAP2K7, ZNF248, INTS2, ERI1, TRPM7, C9orf72, ARHGEF37, TRAPPC5, TERF1, WAC, ATG7, CEP19, ENSG00000260806, TGILR, MEIS1, ENTPD4, ENSG00000249514,
TMF1, ENSG00000227543, MGAT3, APOLD1, ZKSCAN8, HBP1, RNU6-481P, ENSG00000247199, LOC100129344, HMGB3P22, MRPL18, SATB2, PKNOX2, OS9, ENSG00000248192, CFAP45, MSANTD2, ENSG00000274823, AC145285.6, RWDD2B, OSGEPL1, HEXA, TOMM20, ATF7IP, METTL25B,
WDR44, ENSG00000240050, PRDX5, TESK2, CCDC92, ZNF44, INTS9, CEP20, GNPDA2, IL23R, DHDDS, ENSG00000279306, NRG4, APLF, TRIM56, ENSG00000245904, JUND, BCL2, RASGRP3, TENT4A, ZNF136, AC004069.1, BLOC1S5, GAB2, NCAPG,
ENSG00000229143, ZNF624, PCIF1, ZRANB2, SLC33A1, RBBP7, SSH1, CYP2R1, HERPUD1, SLC2A11, AC044849.1, CTR9, RHOB, SZRD1, TUBB, SCLT1, C9orf40, TMEM223, CIMIP6, TMEM127, MOK, ENSG00000227589, ATP5ME, VPS13A, CCDC12,
RNF14, LIN54, GLG1, TTBK2, ZMAT5, NMD3, POMGNT2, LY6S-AS1, FAM228B, ITGA9-AS1, HNRNPA1, NAPSA, AP1G1, MAP3K21, MAVS, AC007405.3, ANAPC2, RAD18, SLC35E4, ENSG00000283143, ENSG00000227813, ENSG00000258711, ENSG00000228015, PPFIA3, EVC2,
GPSM3, CASK, PEX1, MRPS18C, FOXJ3, UCK1, TTLL13, AP4B1, MICU3, ARMC5, THAP5, CKS2, AL157813.1, MLX, ENSG00000283580, MBD5, SARAF, ENSG00000267475, ZNF391, RIMOC1, AC011815.1, MCRIP1, ENSG00000257379, SLC25A37, MRPS12,
OTUD6B-AS1, RNF24, BBS9, DAPP1, MAP3K11, SLU7, ATR, SLC25A23, PAIP2, RCBTB2, DUSP10, ENSG00000253483, LINC01537, METTL4, MORN5, MED31, AC009309.1, ENSG00000253945, DNAJC19, COX6A1, AGPAT5, MYL11, MRPL20, PLEKHH3, ENSG00000276116,
ENSG00000125514, ENSG00000280139, CD69, NR2F2-AS1, CD3E, TSPAN3, ENSG00000240790, DAG1, PRMT5, DIPK2A, SUV39H1, PWP1, SLC35H1, PIRAT1, HSD17B6, EXOSC3, SAP18, SH3TC1, RPS29, DNAL4, ICMT-DT, SRPRB, NDUFB4, MYO1B, ENTPD7,
NFYA, MACO1, LYAR, ENSG00000249141, CRYZL1, DBIL5P, TCN1, ZNF281, EOLA2-DT, YPEL5, PLXNB1, HSD17B4, AC079949.2, DUS3L, ENSG00000269026, RDH13, ABHD10, NFIX, AASDH, TDRP, BBIP1, ANXA6, TRIM39, USP21, DDX11,
SLC2A4RG, ADRA1D, CDYL, TRAM1, CCT8, CSGALNACT2, TET2, SFTA2, SH2D5, NUSAP1, IL10RA, AC124067.1, ZNF3, XRCC5, ENTPD6, ZNF490, QTGAL, ENC1, IGFL2-AS1, ENSG00000280351, PIK3CG, SPRED2, TUBA3FP, CRIP1, TRPC6P1,
MME, GALM, UNG, H2AZ2-DT, MRPL14, TSPAN32, AC084036.1, BRK1, MPZL3, ENSG00000274086, TMEM45B, TMEM94, GBE1, HERC1, FBXL15, ATAD3B, MAP4K1, LINC00964, MIR5087, DSC2, KCNH2, AC078846.1, RFXANK, LOC105372321, EIF3E,
ELF2, ENSG00000224616, MIR3688-2, TMEM9B, NSMCE3, AMZ2, FEM1B, LOC105376060, COG1, RNU6-7, GABPB1, CASTOR2, HSPA14, ZNF33A, SESN2, HIBADH, CXCL3, FMNL2, NAPG, PRC1, CIPC, AC008764.6, FBXO46, FUT5, SDHAP2,
IL9R, AC010205.1, ENSG00000255471, RN7SL443P, PIGX, PIGT, AL080276.2, EPHA1-AS1, SPTB, ENSG00000271855, FAM111A, CHMP1B, EDRF1-DT, ING1, SNORD27, PISD, OSCAR, ENSG00000266905, RNU6-952P, PLD3, LNCOC1, AC108693.2, MED7, RBAK-RBAKDN, ENSG00000274874,
SDHAF4, KCTD7, PPDPF, SNORD96B, MNT, AC139493.2, CRAT, SNCB, MAPK7, UBE2V1, COP1, MYBPC1, MIR5695, TIGD6, RBPJ, RPL24, WAPL-DT, TMEM267, LETM2, DCTN6-DT, RTL10, ZNF670-ZNF695, AC090912.1, DYNLRB2, SPECC1,
PRKAB1, MCTS1, CD33, RNASEH1-DT, LOC100533679, ZMYM2, MXD4, PLEKHA6, ENSG00000250644, AP001412.1, AC051619.8, TMEM100, LMTK2, HSDL1, RDUR, FAM111A-DT, KATNA1, ZBTB4, POLR2L, AC011518.1, KEAP1, RNU6-1216P, UBC, PHKA2, NPRL3,
DCLRE1B, TBX18, DUSP13B, CCDC125, STX12, SMARCB1, C15orf40, ZNF852, ENSG00000272800, TNKS2-DT, STUB1, ACSF3, CTNNBL1, LNC-LBCS, GPAA1, RABGGTB, CA1, AC016907.2, ENSG00000228288, LGR6, ATP5PO, LINC00504, COPZ1, FMC1-LUC7L2, NF1,
BRD2, H3-3A, C2CD5, ENSG00000169093, MIR4729, TCN2, TIA1, DCUN1D2, ADGRB2, ENSG00000273257, WDR45, GAB1, GFM1, ENSG00000145979, DEDD2, LIN52, ALG6, ALDH1A2, RNPC3, FBXL14, SHKBP1, LINC02709, FITM2, FOCAD-AS1, RAMP1,
RNU6-360P, QKI, TUBB4B, AKAP9, ENSG00000224897, TIMM13, AL022313.2, AP000692.2, RPL36P10, DUSP21, PAX9, GMNN, SCG3, ETFBKMT, ATF3, ENSG00000224988, CHRAC1, ZFP14, KIFAP3, ZNF658, LINC00562, TK2, DPH5-DT, GPR152, CYB561A3,
RNF32, TSLIG1, SMIM7, ZNF143, SLAMF1, ENSG00000269181, LOC124900476, ITSN1, RILPL1, ENSG00000283196, XRCC1, SSR4, PNRC1, MFAP3, CTB-30L5.1, ZBTB25, AC008897.2, TOMM20L, FLVCR2, MAN1B1-DT, CCDC69, TOMM7, ZNF20, POLR2J2-UPK3BL1, DTX4,
ETNPPL, MRPL46, MOCS2, XPNPEP3, STRA6, FIGNL1, EIF1, CIAO3, IQCN, WDFY2, MSRB1, SRF, HNRNPUL2-BSCL2, ATIC, SLC1A5, FBXO33, ZNF780A, LCP1, TSC22D2, OSGIN1, AC068205.2, ENSG00000270136, MPDU1, FBXL5, DMAC2L,
PSMA7, PWWP3A, MRPL49, FAU, HDAC5, VWA7, GNAS, ENSG00000257643, SOX6, C1orf50, MAP1LC3B2, FRMD8, ELMOD3, MARF1, ENSG00000235237, MAGEB2, DRAM2, AP3B2, ARHGAP42, ENSG00000115239, TRNAU1AP, MYC, ENSG00000253395, CNOT12, RAD9A,
ATP6V1C1, ITGB1BP1, MIR4449, ZNF440, C18orf54, SUN1, AHCTF1, CA12, WRN, LIMS1, ENSG00000279114, RTCA, ENSG00000256681, ERLIN1, NR4A2, ISOC2, VIM, RAD52, AC010504.1, ENSG00000280417, DCAF15, PTPRS, PDCD5, TAB3, SAMD5,
SOX5, FKBP6, MCM6, BOD1L1, RIGI, GPSM2, HBG2, QSER1, SEMA4B, KRIT1, DCTN5, ARMCX2, SHF, UEVLD, GBA1LP, ENSG00000253410, PYGO2, RALGPS1, AL359710.1, ENSG00000270607, MIR3180-5, LIG3, ARHGEF12, HNRNPL, RNF149,
RNVU1-27, ZFAND2A-DT, ENSG00000261485, LARP4B, ILRUN, EHMT1, UBXN7-AS1, ENSG00000279813, ACAN, LINC02593, RN7SKP91, LRRC17, SLC30A10, POLA2, ARHGDIA, PFN1, KC877392.1, GSTZ1, SDHD, PARP6, LENG9, DISP2, ENSG00000242272, GPX4, SMPD1,
KIF9, ENSG00000236953, DCXR-DT, INIP, TANK, MAST2, AC099508.1, ENSG00000249406, GFOD2, SLC38A10, ENSG00000246323, ENSG00000239969, MIA3, LURAP1L-AS1, MTMR12, GRIK1-AS3, MBD3, GAS1RR, ENSG00000223910, TBC1D31, RNF220, ELL, PPA2, STT3A, TMEM69,
RNU6-805P, MAPK8IP3, MLST8, MRPS25, PARAIL, LRP1, DYRK1A, ASCC1, GNB1-DT, ENSG00000272853, TMEM263, FBXO25, AL355001.2, DANCR, RNA5SP324, ANO10, LINC02241, CTNND1, TXNL4B, ENSG00000271888, RNU6-174P, SRD5A1, CPT1C, LOC105373418, ENSG00000274322,
ENSG00000268230, SLC7A5, DAD1, TWF2-DT, SNORD45C, CDK16, FBL, AC116348.1, ENSG00000260992, TRAPPC12, BCRP7, RPRD2, GAPVD1, NDST2, RBM48, ATP6V0A1, YPEL3-DT, LRIG2-DT, ZNF146, SUPT5H, EPB41L1, CDC42EP4, ENSG00000276089, ZZEF1, FARP2,
NUFIP1, EDEM2, LYPLAL1, ENSG00000255292, ZC3H7A, RASSF5, RHPN2, ZC4H2, RRAS2, RNU1-2, YWHAH, RRP36, GINM1, ZNF354A, NOA1, ENSG00000279764, NAA10, HELZ, CNOT1, ATP5MC3, TOB2, ENSG00000111780, AC073283.2, ICMT, FZD1,
USP40, LINC-PINT, CBX1, DNAJC7, ENSG00000256948, SRSF9, TMEM115, SLC66A1, REEP3, ZNF664, LRP3, ST7-AS2, ENSG00000229766, XRCC6, ABI2, SLC35F2, MINAR1, AC096920.1, ENSG00000214826, NFKBIB, MCMBP, AC006581.1, RXRB, SPC24, ZNF518B,
HSF1, PTBP1, CTCF, ZNF521, PMCH, ADAM33, AC100793.2, BTF3, AL360268.1, NRG2, Y_RNA, ISG20L2, ZFAND3, CIAO1, PEX2, ENSG00000267268, SUMF2, RPL29P34, USP28, SNAP29, H4C2, AC022784.6, SLC39A6, MEX3B, ENPP3,
NEMF, CEP85, PBDC1, CDC50A, YARS2, C11orf21, F8, ACAD10, EFCAB14-AS1, TMPPE, LOC105375743, RNA5SP44, STARD9, HSPA1B, BRWD3, RPL37A-DT, ARMC8, ZNF107, SUMO1, UFSP1, PIGA, LMO4, ZNF641, SFMBT1, ENSG00000230731,
MIR3681HG, PHKB, ANAPC11, SLCO2B1, GPANK1, ZFP1, PDCD2L, ZNF431, ENSG00000215380, SLC29A1, AL353803.4, UTRN, MICOS10-DT, SAFB, MKRN1, ENSG00000280734, ENSG00000258653, PKP3, ENSG00000214189, ENSG00000269388, ST6GALNAC2, AC009133.4, PRO1804, PTGR2, ANO6,
CARF, ENSG00000217643, PSMC6, NUDCD2, AP005899.1, MIR1289-1, CREB5, C10orf88B, ENSG00000237021, TMEM209, SEMA4C, ENSG00000166848, ZFP64, ARL3, TSPAN10, MEX3C, DDX11-AS1, NFATC3, MIR17HG, CENPT, BEND6, ENSG00000283623, PIK3AP1, ZNF713, SMAD4,
MRM1, SHLD3, COQ8B, ZNF843, RPS13, CENPS-CORT, PRKAG2, DENND4C, UQCC1, WDR54, PSMD9, ENSG00000241621, RNVU1-3, ASIC4, RN7SKP235, COX5B, RPL26L1-AS1, CHKB, ENO1, P3H1, CREB1, ENSG00000270316, UBE2Q2P1, PROX2, PRPF39-DT,
ZC3H6, C8orf88, SLC39A9, MBNL1-AS1, AC007881.3, ZNF736, IPO9, ARVCF, DNAJC9-AS1, P4HB, GLYR1, MCCC1, SLC25A30, PHAF1, ACADM, BFSP2-AS1, MYH10, FCHO2, CTDNEP1, AC012313.9, SEPTIN2, KCNJ5-AS1, PINK1, ZNF66, NAXE,
SEC61A2, NDUFS4, SEC14L1, ENSG00000234967, ZNF565, XPO7, CISD1, ENSG00000223725, DGAT1, STX8, STAU2, USP20, P2RX7, SCAF1, TMEM45A, EIF2AK3, NTNG2, AL161668.1, ZNF444, ENSG00000283577, FOXO3, GTSE1, ENSG00000252211, ATP5F1D, ENSG00000228393,
AC079949.1, ENSG00000215464, LOC105371712, ARFRP1, L3HYPDH, ENSG00000260927, VMA21, TRGV8, SLC48A1, MCIDAS, ALKBH4, CROCCP2, KANSL3, MTRFR, ENSG00000225506, ZNF878, WDR36, DAP-DT, ENSG00000264845, CHMP2A, STK11IP, HSPA8, PHF3, RAB11FIP1, ERAP2,
RAB3IL1, AC139530.1, AC010768.2, ZNF652, KF459542.1, ANKRD24, NFE2, ZHX3, FAM110B, CHERP, BLTP1, ZNF410, ZC3H15, RPS6KA3, FOXK2, RN7SKP174, MADD, RSL24D1, HACD2, GTPBP3, FN1, IGF1R, RIOK2, ENSG00000223874, CD46P1,
TMEM30A-DT, ACSL6, SIL1, DEPDC1, IRS2, IL1A, RHEBL1, GGH, TMEM109-DT, ENSG00000268870, GDPD5, GTF2IP4, SAXO2, SRCAP, PPIA, SPIDR, CHORDC1, GNL1, ATP6V1F, CENPU, ATP2C1, SGMS1, ALX4, LDLR, MIX23,
MRPL32, HMGN1P32, TAL1, INPP5A, MED28-DT, PXMP2, SFI1, AP3B1, ENSG00000245750, ATP6V1A, ALG9, CCDC74B, MED4, RTL8A, TPRA1, SORBS1, TOM1L2, ENSG00000225779, KATNIP, ENSG00000280426, YIPF6, GDPD1, NR1D1, THAP8, KIF21A,
ENSG00000259251, ENSG00000226900, AC113398.2, GPNMB, ENSG00000272741, ZNRF2, RAB32, SLC7A11, POP4, ENSG00000267120, THNSL1, SRP19, PRSS16, NR2F2, ENSG00000244283, CHST2, VAMP2, AP002433.1, SRBD1, ADCY3, B4GAT1-DT, SMARCC1, AGAP3, DMTF1-AS1, KMT2E,
PFKM, POP7, MRPL54, ZNF669, AGO4, HOXA2, ISG15, GPAT4, AC114956.3, ZSWIM4, PRKAR2A-AS1, SS18L2, ENSG00000256825, RPS17P6, GART, XPA, AGO1, AC026471.5, RNA5SP155, ZMYND10, ENSG00000237298, CANT1, GK5, ENSG00000004866, ZBED11,
CAB39, CMC1, RAD54L, TIRAP, CARD8-AS1, ZMAT3, TRAPPC3, SNHG4, IMMP2L, TBK1, TRMO, SOS1, TRAJ25, SNORD13, ENSG00000267779, BCAS3, TLK2, ARL2BP, ZNF442, ASNSD1, KCNK1, TXNDC11, GTF2IRD1P1, HAVCR2, ENSG00000249927,
HSPA9, TZMP1, LINC00200, AC135279.4, RNASEH1, STAG1, NPAS3, MIR3678, ZNF583, GYPA, TMEM184A, GFOD1, CFAP61, RALGDS, PPM1D, GLI3, ENSG00000258376, SLC3A2, CBX7, MYCBP, COLQ, PTPRA, GOLGA8A, PDCD6IPP2, HAPSTR1,
HTT, PSTK, GSTA4, AC090360.1, ANKRD26, RNF139-DT, ZBTB41, ENSG00000252839, LOC100419046, LHPP, ENSG00000253133, MYO9B, ALAS1, PLK1, BICD1, NECAB2, ABCC3, FHL2, AF107885.2, ENSG00000179082, EXD1, UBA7, CARS2, ARID1A, PSMD8,
ENSG00000178882, DEFB132, TRIM21, CDK5, C1orf74, GMCL1, PGAM1, AC011773.1, PIP5K1A, FBXO48, RFT1, AC104472.1, HNRNPH2, HSF2, ENSG00000201581, DGKG, INPP5B, LIMD1, YBEY, ENSG00000253552, DENND3-AS1, AL355870.1, RPS15A, CDC7, ENSG00000267552,
AXDND1, HOXC-AS1, LPXN, AC005154.3, SH2B1, STX2, GCHFR, AHCYL1, AKAP17A, PDE8A, STX18, RNU6-1167P, ENSG00000251445, ERCC1, HAUS8, UBQLN1, RABEPK, COPG1, ENSG00000267740, POU3F2, DNAJC21, AMPD3, CNGA1, RPSAP45, AC005920.1,
ENSG00000279617, UBA1, ENSG00000228323, ZNF138, INTS5, TIMM23B-AGAP6, RPS6KB2, RNU4-92P, ATMIN, ENSG00000225975, LOC100652758, SMNDC1, R3HDM4, LRRC14, SP110, WDFY1, ATG4B, YWHAG, BPHL, ENSG00000279673, SELPLG, LIN28B, LYRM9, DNAJB1, S100A16,
HBQ1, NDUFC1, ENSG00000266441, PPP1R3D, SF1, DYNC1I1, SRSF11, SNW1, LOC93429, AP4S1, RPL14, AC079305.1, LINC02777, AC019254.1, CASTOR3P, MAP3K14, ZNF286A, VPS29, UBXN7, TMEM232, ENSG00000215790, ENSG00000233008, ENSG00000234062, POMP, RNY1P10,
LOC124901405, ATAD2B, SLC43A1, TALDO1, RNF216P1, AMACR, SPPL2B, B4GALT5, RNU6ATAC, ENSG00000231471, AL590385.1, LSM11, DISP3, BORCS7, MIR4766, RABGAP1L, AC126696.1, ENSG00000279879, RPUSD3, ARHGAP4, PFDN1, RNU6-1160P, SHANK2-AS3, ENSG00000258790, EIF5B,
PPM1B, ACYP1, RPL21P92, AC134312.2, MAJIN, HEMK2, DNAJC5, ENSG00000279368, KRCC1, DYNLT1, AMPD2, UQCRFS1-DT, PTRHD1, FCHSD2, MIR3188, WDSUB1, ENSG00000258017, AC137590.2, PIH1D2, CCDC91, SYN1, OMA1, ATAD1, MIR7849, RNF32-DT,
AL136115.1, MSH2, RHAG, SMARCD2, ENSG00000253181, AL021878.2, AC109464.2, ZNF547, MEIG1, LAPTM4B, ENSG00000274798, SH3YL1, ENSG00000249253, NPC2, RMDN1, EFCAB3, ENOSF1, RPL27A, ZGPAT, ENSG00000261471, ENSG00000280959, KCTD21-AS1, SCUBE1, USP6NL, PRKDC,
MRPS33, RN7SL525P, LINS1, UCHL5, RAD54B, AC110058.1, MAP2K4P1, NONO, EXOSC1, AL360012.1, NSUN4, TCERG1, ATP6V0E2, TXNIP, AL035458.2, RSPO4, GIPR, LIPH, TMEM116, PKD1, MRPL55, PDLIM5, CLTC, TRUB1, TNRC6B,
ENSG00000226419, AC112484.1, TRMT11, HOXB4, UBN1, SYCE2, ENSG00000263917, LRIG2, ANGEL2, RN7SL87P, KIF22, ENSG00000229407, BCL7A, DNMT1, MMADHC, SNORA84, PRKCSH, ENSG00000260093, SFMBT2, PPP6R1, SFT2D3, ARL5A, ENSG00000279227, SLC16A1, MIS18BP1,
AGGF1, CDKN1A, PLXNA1, ZNF14, FLT3LG, MFGE8, CPSF4, TNK2, CLTB, SCAMP1, NAA38, ADAMTS6, TMEM14B-DT, TSR2, APBB3, MAPT, TAOK1, LINC01780, LINC01482, SLC35A4, IBTK, KDM4C, WDHD1, ATP8B4, GMDS,
MAP1A, DHRS11, SNORA44, DHRS3, AP001062.2, TFRC, FSTL4, CCDC146, KIAA2013, PRELID3BP5, RNA5SP85, ZNF800, TSPAN17, HOOK3, WBP1, WNT3, ZNF622, TMBIM1, TMEM70, GOLGA2, MIR4733, PDXDC2P-NPIPB14P, RAB14, SCNN1A, PCED1B,
TSG101, LPIN1, EGLN3, CAGE1, SNAP47, MICALL1, ENSG00000256646, XPC, ENSG00000230313, ERCC6, RNPC3-DT, ENSG00000234999, NBPF15, HDAC6, EEF2, PVR, LINC02613, RNU6ATAC32P, DIS3L2, SPTBN4, RNA5SP483, KIAA0513, CSE1L, FBLN2, TTC13,
GAL3ST1, SYDE2, RCC1, SUCO, HAND2-AS1, DYRK1B, RNU7-55P, PRKAR2B, AC136628.1, POLG2, ZFR, DNAJB5, PIM2, IPO4, GREB1L, MAN2A1, ABCD3, ATP2B2, CHAC2, TCEAL8, STAMBP, TRAPPC9, HMBS, LOC101928295, ZNF718,
AP2A2, EIF2B2, LINC01162, DGAT2-DT, RNA5SP72, MTM1, ENSG00000223473, MIR3925, SPCS3-AS1, TSPOAP1, TOLLIP-DT, AL033379.1, MGA, OBI1, FGF9, MAP2, GET1, TEN1, SLC60A2, NDRG2, PLAGL1, SNUPN, SERHL2, LEF1-AS1, ENSG00000234142,
CDC34, EIF3H, ENSG00000243024, ING5, HOMER2, ID2-AS1, XPNPEP1, TANGO2, SHMT2, NDP, ZNF564, ENSG00000279489, TRAPPC2B, QPCTL, ANKRD16, LCORL, MIR3154, GLB1, BRME1, MTR, COPS3, POU4F1, CYB5D2, CORO7, AC107294.1,
CRIM1, TEF, CHPF2, CAPRIN2, KIF4A, CACNA2D4, PBX1, CDK10, CATSPERD, HYLS1, AAMP, DNAJC25-GNG10, NADK, GALNT2, LINC01201, ZMYND12, OTUD6B, GLCCI1, GNB4, VDAC3, GBX1, PREP, SIKE1, AP001180.2, LOC105371430,
ZFAND2A, RPUSD4, SLC25A45, ZNF30, DDX10, AP003498.1, LTO1, PTPN23, UBE2R2-AS1, ACTB, ZNF692, AAMDC, SMARCA5, ST3GAL6, MYO1A, HCFC2, STAG3L5P, TP53BP1, ST13, CAPS2, STK38, ZNF683, TBCCD1, ENSG00000141979, ENSG00000229388,
LINC02831, RBM39, AUH, SNORA61, BPGM, PPARA, TSLIG3C, LINC01679, HMG20A, SNAP23, ZDHHC24, RPL10A, AVPI1, SBNO2, MTIF3, PCID2, C2orf92, MAD2L1BP, WASHC3, SGO2, RABGAP1, ENSG00000279348, FBXO5, AC027796.1, ENSG00000214439,
PIK3R1, FMC1, PKNOX2-DT, SLC25A21, KRTCAP2, CXorf38, NMNAT2, VBP1, AL139099.4, ENSG00000231031, AC005162.2, WDR25, STPG1, SPX, SYNPO2L-AS1, ARHGEF25, MAP1B, CDC42EP5, NCAPH, MIR4252, ENSG00000242759, SAMD4A, HSP90AA1, MIR3160-1, METTL15,
NBEAL1, SRD5A3-AS1, RERE, FAM13A, SLC12A6, SEC61G-DT, CAST, FIRRM, H3-3B, ENSG00000229582, ZBTB14, GYPB, LOC124907725, ASXL2, AC106028.2, AC026124.2, AC010336.1, SRR, BABAM2, LINC03011, TRMT112, GOLGA1, MAPRE3, MIR374A, LECT2,
PGAM5, SIRT7, HASPIN, LINC02288, ANKRD13C-DT, CHTOP, FAM234B, HSD11B1L, ZNF540, ELOF1, ENSG00000280167, ANKRD13A, FAM220A, HADH, C9orf78, AC023051.1, SENP1, SGTA, DCAF6, TSPYL4, VILL, CCPG1, SEMA6A, RGMA, HMGN2,
CARNMT1, RNF125, PDE4C, MAP7D3, KANSL2, DNAJC4, NSMAF, RETREG2, SCML1, EMC7, YIF1B, ENSG00000198948, CYB5B, CSE1L-DT, GIRGL, CSAD, PACSIN1, LRRC42, SRP68, SAMHD1, TTI2, LINC02683, ENSG00000237118, PAPOLA, MROH1,
RNU6-29P, FAM162A, EXOSC2, PLEKHF2, ATM, INTS6, ENSG00000260608, AC112907.3, TSEN2, AL590666.3, EXOC4, NDUFB10, ENSG00000244062, CTTNBP2, IGF1, CEP192P1, PIAS1, LINC00513, YIF1A, SEC11C, TRIT1, RPP38, SCRT2, UNC79, SARS2,
SLC25A25, HAUS6, TMEM170B, AC090409.1, AC008280.3, AC074050.2, OTX1, DDX51, RRAGC-DT, GIT2, ENSG00000260000, ENSG00000271849, LGALS3, C4orf33, MILIP, RASAL1, RBPMS, RSF1, NAGK, CRTC3, CNPPD1, ERF, MPRIP, ENSG00000267452, AC243585.2,
SRP9, BIN1, HIVEP3, LTK, DPH6, POLD3, POLR1A, SNX4, SLC35G1, NAA15, RBMX2, CFAP184, COMMD10, RPS24, EMC10, SNORA37, CCR5AS, MAP2K5-DT, CDK18, AL022329.2, STOML2, CHD1, NUP62, IGLV2-8, RPL21,
TULP4, SLC25A11, CLPB, TARBP1, ZFYVE26, BCR, PIP5K1B, ENSG00000278077, TRAJ14, CCT2, ENSG00000280157, KAZN, GTPBP6, IPO9-AS1, STARD8, MFSD1, MORN1, LOC124904154, RRP12, ZNF441, DTYMK, ELOVL5, BHLHE40-AS1, RRP9, MEF2C-AS1,
COG5, BFSP1, RAB1A, AC068418.1, WDR45B, NXPH4, ZNF700, FAAP100, TMED9, ENSG00000227014, MARS2, MEST, HOXB-AS1, LINC01606, OR4K5, PPP1R3E, TADA2B, IFT25, PAFAH1B2, KCTD10, RNVU1-19, CSNK2B, ZNF84, MYADM, DSCR8,
MCPH1, SEC22A, LMLN, FAM178B, MTCP1, DZIP3, ENSG00000225511, PRORSD1P, IFT27, PKMYT1, MBTPS1, NAA40, ANXA11, UIMC1, GPRIN1, PLAAT3, ENSG00000266913, POT1, CDK7, ENSG00000267477, COLEC11, HINFP, VLDLR-AS1, PSMB10, GON7
